Pathway: propanoyl CoA degradation I
Species: Homo sapiens
Database: Biocyc, Enrichment Map gene sets
Identifier: PROPIONMET-PWY

Genes (4):
MCEE MMUT PCCA PCCB
